# polyphosphate metabolic process

Organism: Schizosaccharomyces pombe
Source: Gene Ontology annotations
Aspect: biological process
Evidence codes: IBA biological aspect of ancestor

The chemical reactions and pathways involving a polyphosphate, the anion or salt of polyphosphoric acid.

Genes annotated directly (1):
- plt1 (phosphate transporter): involved in, IBA

Further genes annotated to more specific terms (6):
nrf1, ppx1, SPOM_SPBC713.07C, SPOM_SPCC1840.07C, vtc2, vtc4

Identifier: GO:0006797
Synonyms: polyphosphate metabolism
Parent terms: is a phosphorus metabolic process; is a oxoacid metabolic process
Child terms with annotated genes: polyphosphate catabolic process (3); polyphosphate biosynthetic process (3)
